microRNA set: PRR7-AS1
Species: Homo sapiens
Database: miEAA, NPInter mature

microRNAs (10):
hsa-miR-1271-3p, hsa-miR-182-3p, hsa-miR-212-5p, hsa-miR-214-5p, hsa-miR-216a-3p, hsa-miR-3681-3p, hsa-miR-486-3p, hsa-miR-532-3p, hsa-miR-874-3p, hsa-miR-96-5p
